microRNA set: positive regulation of hydrolase activity
Species: Mus musculus
Database: miEAA, miRPathDB GO Biological process mature

microRNAs (4):
mmu-miR-125b-2-3p, mmu-miR-1948-3p, mmu-miR-654-5p, mmu-miR-710
